Organism: Homo sapiens
Source: miEAA, NPInter mature

microRNAs (51):
hsa-miR-656-3p hsa-miR-33a-3p hsa-miR-16-2-3p hsa-miR-130a-3p hsa-miR-192-3p hsa-miR-507 hsa-miR-606 hsa-miR-223-3p hsa-miR-556-3p hsa-miR-557 hsa-miR-129-2-3p hsa-miR-4314 hsa-miR-302a-3p hsa-miR-34b-3p hsa-miR-30e-3p hsa-miR-19b-2-5p hsa-miR-657 hsa-miR-195-3p hsa-miR-450b-3p hsa-miR-761 hsa-miR-935 hsa-miR-519b-3p hsa-miR-567 hsa-miR-449c-3p hsa-miR-130b-3p
hsa-miR-2115-3p hsa-miR-454-3p hsa-miR-219a-2-3p hsa-miR-19b-1-5p hsa-miR-30b-3p hsa-miR-4307 hsa-miR-214-3p hsa-miR-301b-3p hsa-miR-380-3p hsa-miR-19a-3p hsa-miR-30c-1-3p hsa-miR-30a-3p hsa-miR-30d-3p hsa-miR-301a-3p hsa-miR-217-5p hsa-miR-519c-3p hsa-miR-4255 hsa-miR-29a-3p hsa-miR-597-5p hsa-miR-193b-3p hsa-miR-3192-5p hsa-miR-519a-3p hsa-miR-622 hsa-miR-331-3p hsa-miR-561-3p
hsa-miR-4295

microRNA set: TWF1
